Gene list: NCI-H345
Species: Homo sapiens
Database: Harmonizome dataset Klijn et al., Nat. Biotechnol., 2015 Cell Line Gene CNV Profiles
Description: Small cell lung cancer cell line. (BRENDA Tissue and Enzyme Source Ontology, BTO_0003019)
Set type: cell line
Association: gene-cell line associations by copy number variation of gene across cell lines
Measurement: copy number variation by microarray

High copy number (1579):
MEF2D, IQGAP3, LMNA, MEX3A, SEMA4A, SLC25A44, PMF1, PMF1-BGLAP, BGLAP, PAQR6, VHLL, RHBG, TSACC, GLMP, TMEM79, CCT3, SMG5, MIR9-1HG, MIR9-1, UBQLN4, RAB25, LAMTOR2, SSR2, ARHGEF2, SELENOI,
RXFP4, PDIA6, MIR4429, APOB, ATP6V1C2, SLC66A3, LINC00299, ROCK2, ATAD2B, ZNF420, ADGRF3, INTS9, ZNF260, VSNL1, XDH, RAD51AP2, LINC00298, GEN1, CIMIP5, E2F6, CLDN17, GCKR, KHDC4, UBXN2A, BABAM2,
SMC6, ADAM17, ZNF345, ZNF790, LOC728485, ZNF790-AS1, ZNF382, ZNF567, ZNF850, ZNF461, ZNF529, LINC00307, CLDN8, SNORA80E, SCARNA4, RIT1, SYT11, TAF1B, GRHL1, ZNF585B, KIF3C, POMC, LOC100505716, YPEL5, FLJ33534,
TIAM1, NOL10, NT5C1B, ASXL2, LOC100506274, NT5C1B-RDH14, LINC00570, ZNF829, CENPA, MFSD2B, MBOAT2, RDH14, ZNF585A, HADHB, GSR, UBXN8, TMPRSS15, CPSF3, IAH1, RUNX1, RAB10, YWHAQ, KRTAP26-1, KRTAP24-1, KRTAP25-1,
PUM2, ODC1, SNORA80B, LINC00487, KIF13B, KRTAP13-1, LDAH, KRTAP19-6, KRTAP19-7, KRTAP6-3, KRTAP22-2, KRTAP22-1, KRTAP6-2, KRTAP6-1, KRTAP20-4, KRTAP20-1, GTF2E2, LINC01304, KRTAP15-1, KRTAP19-2, KRTAP19-3, KRTAP19-1, KRTAP19-4, HMBOX1, KRTAP13-4,
KRTAP13-3, KRTAP19-5, OSR1, MIR4757, FAM110C, ALKAL2, ZNF568, KCNS3, SOX11, SH3YL1, ACP1, LOC390705, LOC100507221, TP53TG3D, MIR4327, KRTAP13-2, KRTAP27-1, KRTAP23-1, MIR3681, SMIM18, RUNX1-IT1, DSCR8, GON4L, DAP3, MSGN1,
MSTO2P, TP53I3, FKBP1B, WDCP, SF3B6, MSTO1, YY1AP1, SNTG2, MYT1L-AS1, DOP1B, TPO, LOC100506403, KCNJ6, HADHA, LOC100505736, MIR4263, MIR802, LOC650157, FLJ31356, RBPMS, KRTAP20-3, KRTAP20-2, GAREM2, LINC00310, KIDINS220,
DSCR4, LINC00160, LINC01426, CMPK2, KCNF1, MORC3, LOC100133286, SRD5A2, MIR3125, KRTAP11-1, GSTT2, DCDC2C, HUNK, ACTMAP, SNRPA, MIA, MIA-RAB4B, ITPKC, RAB4B, RCAN1, DNAJC27-AS1, NCAM2, RAB4B-EGLN2, DNAJC27, PPP2CB,
LOC400940, LINC01115, TMEM18, KCNE2, DDT, CBR3-AS1, SMIM11, CBR3, LPIN1, MIR548S, SLC5A3, MIR3148, MRPS6, MIR4262, KRTAP21-2, KRTAP21-1, LOC388820, DDTL, MIF, LINC02209, MIF-AS1, LINC01249, TEX15, KCNE1, PFN4,
LINC00320, RBKS, MRPL33, LINC00954, MIR548AD, KRTAP8-1, KRTAP7-1, EFR3B, LOC100289290, SIM2, COQ8B, GSTT2B, MX2, BABAM2-AS1, NUMBL, HLCS, ITSN1, CYRIA, LEPROTL1, FOSL2, SARAF, EGLN2, CLIC6, DCTN6, KRTAP21-3,
MBOAT4, APP, RSAD2, LOC100131373, GRASLND, RNF144A, EPCIP, EPCIP-AS1, DUSP4, GDF7, RBPMS-AS1, MIR4525, SLC4A1AP, SUPT7L, PAXBP1, DSCAM, FAM3B, WDR35, MATN3, CBR1, TTC32, ASH1L-AS1, BACE2, SETD4, DSCR10,
KRTAP19-8, LTBP4, MX1, PLAC4, FAM228A, LAPTM4A, CFAP298, LOC100506457, LINC00317, LOC150051, SYNJ1, ZNF257, PAXBP1-AS1, ZNF676, SLC2A11, IFNAR1, CYP2A13, FAM228B, LOC100506317, CRYZL1, KCNJ15, LOC100652871, IFNGR2, DONSON, LOC100507630,
SOD1, SCAF4, SON, ITSN2, SUMO3, ZNF70, CYP2G1P, UBE2G2, WDR45B, RHOB, LOC100506474, GART, ITGB2-AS1, LINC00308, YBX3P1, PRDM15, WRN, CHCHD10, C22orf15, MMP11, VPREB3, PURG, GPN1, SPATA31H1, CCDC121,
ZNF512, SMARCB1, DYRK1A, RGL4, PTTG1IP, DERL3, MIR3197, LOC339622, LINC00323, GUSBP11, TTC3, TCP10L, OLIG2, CLUHP3, OLIG1, SHKBP1, CDC42EP4, PIGP, LINC01548, TMPRSS2, NCOA1, SPTBN4, RIPK4, C2CD2, SGSH,
CYP2B7P, MIR4759, MIR4760, DNAJC28, TMEM50B, LINC00159, LINC00114, ERG, DSCR9, ZNF267, WDR4, IFNAR2, RYR1, IL10RB-DT, SDC1, DSCAM-IT1, KRABD5, ADAMTS5, IL10RB, LINC00649, KRTAP12-1, KRTAP10-12, C21orf91-OT1, C21orf91, VPS26C,
LOC400863, LINC00161, ATP5PO, ETS2, DSCAM-AS1, LINC03147, LTN1, DRICH1, IGSF5, KRTAP10-11, KRTAP12-4, KRTAP12-3, KRTAP12-2, USP16, CCT8, ZNF208, RWDD2B, ADAMTS1, MAP3K7CL, PCP4, LINC00469, B3GALT5, LINC00589, ZBTB21, B3GALT5-AS1,
HEMK2, CPSF4L, YBEY, MCM3AP, C21orf58, MCM3AP-AS1, CBX2, PKNOX1, CBX8, LOC100134391, RIPPLY3, LOC400620, NBAS, CYP2B6, TBC1D16, CBX4, IGLL1, PCNT, SPRED3, PSMD8, GGN, CATSPERG, D21S2088E, METRNL, RAB40B,
ITGB2, FLJ43681, LOC100505909, ENPP7, OTOF, LINC00111, GGTLC1, CXADR, LINC00113, CYYR1, CHODL, PDE9A, SYNDIG1, MAP4K1, MICA, BTG3, NDUFV3, MTNAP1, QTGAL, TSLIG3C, MIR5692B, LINC00479, LINC00112, HCP5, SLC39A11,
KCNK6, PSMG1, GET1, SH3BGR, BRWD1, HMGN1, LCA5L, BRWD1-AS1, LOC100652972, SLC24A3, LOC400867, COG1, VCF1, SSTR2, MIRLET7C, MIR99A, EIF3K, RASGRP4, ACTN4, DIP2A-IT1, SPRR2D, CAPN12, MIR3156-3, LOC100130264, ALLC,
PRX, SERTAD1, SERTAD3, LINC01549, PLD3, BLVRB, HIPK4, S100B, LINC00314, YIF1B, MIR99AHG, SEC23B, HCG26, TBX15, DTNB, LINC00673, DIP2A, LINC00511, SLC4A11, FLJ33581, C19orf33, ITPA, SMIM26, MIR125B2, SPRR2A,
MGME1, DDRGK1, SPRR2E, SEC14L1, SPRR2B, LINC03103, SPINT2, DPF1, POTED, STK35, DNAAF9, KCTD15, OVOL2, HAO2, WARS2, RBM11, SNORD17, SNX5, C19orf47, SOX9-AS1, PFN1P2, ADAM30, KIF16B, MIR548X, HSD3B2,
LOC100270804, LINC00652, MACROD2-AS1, CARD14, SOX9, MIR641, CDS2, CCNP, MUC19, PPP1R14A, ASH1L, TTC9B, ECH1, ANKRD20A11P, SCP2D1, SIPA1L3, LGALS4, DTD1, SIRPA, LZTS3, REG4, SCP2D1-AS1, PDYN, LGALS7, LGALS7B,
PCNA, PCNA-AS1, SLC23A2, HNRNPL, LOC441956, LIPI, TMEM230, FASTKD5, RINL, AKT2, HSD3BP4, PEPD, MAP3K10, UBOX5, CHST8, LINC01431, NXT1, SPAG17, TGM3, WDR3, RBBP9, PCSK2, ABCC13, DZANK1, PRND,
CST11, GZF1, UBOX5-AS1, CSTL1, POLR3F, MIR3192, RALGAPA2, NFKBIB, SIRT2, CCER2, SARS2, PLCB4, CEBPG, BFSP1, TGM6, NBPF7P, SMOX, PRNT, LOC653513, WDR87, RIN2, LOC644554, CSNK2A1, LOC100631378, LOC100289308,
KRTDAP, DMKN, RASSF2, CEBPA, CEBPA-DT, NAPB, HSD3B1, CST1, TBC1D20, ZNF697, LINC00622, HSPA13, CST9, GDAP2, ZCCHC3, CST8, FFAR2, CST2, HCST, TYROBP, NFKBID, NRSN2-AS1, THBD, APLP1, KIRREL2,
LOC100287166, CST3, PHGDH, HMGCS2, ZNF507, NPHS1, U2AF1L4, ZBTB32, PSENEN, KMT2B, LIN37, HSPB6, IGFLR1, PROSER3, NRIP1, ATP4A, CST5, TMEM147, LOC100506469, GAPDHS, SOX12, LAMP5, TMEM74B, ARNT, CST9L,
LOC388780, PSMF1, FAM187B, TSHZ3, SPEF1, CDC25B, CENPB, ZNF570, ZNF569, LINC00658, LRP3, LOC100289473, CST13P, SNRPB, SNORD119, CTSK, KIZ, LRFN3, THAP8, LINC00851, CLIP3, MAVS, NRSN2, PRODH2, ARHGAP33,
ALKBH6, SYNE4, UPK1A, PCED1A, VPS16, RSPO4, PTPRA, SBSN, LOC284412, C20orf202, ZNF875, MRPS12, SSTR4, ZNF536, UPK1A-AS1, TBCB, POLR2I, KAT14, OVOL3, RBCK1, PDE4DIP, LINC00654, GATAD2B, CST4, SAMSN1-AS1,
ETV2, COX6B1, CAPNS1, LOC388813, COX7A1, SDHAF1, PANK2, SRXN1, NAA20, ZNF527, TCF15, PLEKHG2, C20orf96, CRNKL1, AVP, MIR103B2, MIR103A2, BTBD3, GMFG, LRFN1, WDR88, TRIB3, SAMD4B, WDR62, IFNL1,
RBM42, HAUS5, LOC643406, LSR, DLL3, HPCAL1, ZNF793, RPS16, ZNF792, LOC100652911, LINC00904, SUPT5H, TIMM50, AP5S1, ZNF133, UQCRFS1, SNHG20, SCARNA16, RNF24, FFAR3, SLC52A3, HPN, PET117, ZNF780B, ADRA1D,
ZNF780A, ZNF546, NKX2-2, SIRPG, ADISSP, USP25, LINC00665, PAF1, PRNP, ATRN, SCRT2, CD22, MIR5196, ANGPT4, FFAR1, TMEM239, LOC100134317, SAMSN1, USF2, MED29, HAMP, GPATCH1, SLC7A10, RGS9BP, IFNL2,
IFNL3, SELENOV, LOC400692, ZNF571-AS1, ZNF30, GNRH2, ZNF573, ZNF571, LRRC15, ZNF343, MAG, SCN1B, GRAMD1A, HSPA12B, LINC01433, SLC7A9, HPN-AS1, CLCN2, SYCN, NCCRP1, PAK4, SIGLEC1, FBXO17, FBL, DYRK1B,
RAD21L1, C20orf141, CPXM1, MRPS26, SIRPB1, MAP6D1, FXYD5, FAM110A, FXYD7, TRMT6, SNPH, SPTSSA, FXYD3, FXYD1, LGI4, KLHL6, ZNF565, NUDT19, LOC400685, CFAP61, ZFP36, LINC00687, MIR4530, NOP56, CEP89,
GPCPD1, ZNF540, POLR2H, PSMC4, ANKRD27, ZFP30, ZNF781, ZNF383, MACROD2, ZNF607, IDH3B, SNORD86, SNORD57, SNORA51, SNORD110, SNORD56, ADAM33, ZFP14, ZNF146, YEATS2, LOC100128682, LOC400684, INSM1, PAK5, PARL,
DPY19L3, SIRPB2, MCM8, ZNF566, LOC728752, LOC644189, SHLD1, MIR1292, ACP7, EID2B, SIRPD, TDRD12, JAG1, PLCB1, CHGB, LINC00906, EBF4, CPN2, ZFP82, FCGBP, GFRA4, CTSS, URI1, LRRN4, CLC,
THPO, NSFL1C, LGALS14, GBA1, DEFB132, TMC2, MIR4448, LOC100505835, FERMT1, EID2, LGALS13, LGALS16, LOC100129935, CHRD, PTPRT, CCNE1, OXT, MAPRE1, KLHL24, RUSC1, TMEM44, DNMT3B, CRLS1, LOC100130880, ABCC5,
XRN2, ENTREP3, SCAMP3, CLK2, LOC284395, GP5, FAAP24, LEUTX, FLJ21369, PKLR, HCN3, NKX2-4, GARRE1, SDCBP2, FBXO27, FDPS, RUSC1-AS1, TMEM44-AS1, LINC00887, LGALS17A, KCNJ16, HTR3D, GPI, LINC01432, GOLPH3L,
PDCD5, LOC124685, BCL6, LOC100131635, HLA-DRB1, TM4SF19, ZNF599, C19orf12, TM4SF19-DYNLT2B, PLEKHF1, MTX1, GBA1LP, LOC100510710, MASP1, PPIAL4C, LINC00869, FAM231D, LOC642441, KCNJ2-AS1, THBS3, HORMAD1, FKBP1A-SDCBP2, RHPN2, HLA-DRB3, HLA-DRB4,
KCNJ2, NDUFAF5, LOC284788, HTR3E, ABCC5-AS1, SLC51A, B3GNT5, SEC22B, LSM14A, PROKR2, EAPP, RNU1-27P, LINC00662, SDK2, RTP4, COMMD7, RTP1, HTR3C, RNU105B, ZDHHC19, DYNLT2B, MIR92B, MUC1, BMP2, PDCD2L,
LINC00885, SNX6, SDCBP2-AS1, FAM182A, LOC100134868, HLA-DRB6, PCYT1A, RNU1-28P, MIR663AHG, MIR663A, POP4, FLRT3, RTP2, MCF2L2, RPL39L, ZNF302, LOC100293044, ZNF181, SEL1L2, CLIP4, ISM1, SLX4IP, UBXN7, LSG1, NCOR1P1,
UBA2, SPTLC3, LOC100505515, TRIM46, LOC388692, LOC645262, LOC100293748, ACAP2, SCGB2B3P, GHRH, FCGR1CP, DEFB129, LOC100505920, RPN2, ISM1-AS1, FKBP1A, LOC100507391, SRC, SPAG4, FAM43A, ESF1, DSN1, NUDT4B, NOTCH2NLA, WTIP,
FER1L4, TBCCD1, CRYGS, DNAJB11, MANBAL, MIR555, SNAP25-AS1, LOC339593, TASP1, OTOR, VSTM2B, MTCL2, SCGB1B2P, SNAP25, SST, NBPF10, ERGIC3, DEFB126, LOC220729, ATP13A3-DT, LAMP3, HAO1, RPRD1B, BDH1, LOC100507033,
SNRPB2, MMP9, DEFB128, LOC100128028, TNK2, SCGB2B2, MAP3K13, RUBCN, ST6GAL1, SMCO1, TTI1, EHHADH-AS1, DEFB127, CPNE1, JAKMIP2-AS1, MIR922, TMX4, TNK2-AS1, LOC100129516, TRIB2, RNF168, CEP250, ATP13A3, C3orf70, EHHADH,
KRTCAP2, AHSG, MIR548AQ, TRA2B, IGF2BP2, SLC35H1, C20orf173, RNVU1-18, CFL2, BAZ1A, C20orf203, FGF12, LOC253573, H3C13, H3C14, H4C14, H2AC18, SNHG33, IGBP1P1, DPM3, DNAJC19, FXR1, SLC12A5, CDH22, IGF2BP2-AS1,
CCDC39, RBM12, LPP-AS2, SLC50A1, NFS1, TGM2, MKKS, FETUB, H2BC18, FLJ42393, CD40, H2BC21, H2AC21, H2AC20, MROH8, NRROS, TMEM41A, NCOA5, HRG, FCGR1A, DRC9, H2BC20P, H3C15, H4C15, H2AC19,
FYTTD1, SV2A, BOLA1, MTMR11, SF3B4, MIR1289-1, LOC645166, RBM39, LIPH, SENP2, LRCH3, MCCC1, VSTM2L, ELMO2, ROMO1, EFCAB8, PYGO2, SHC1, CKS1B, MIR4258, PBXIP1, RPL35A, PMVK, NNAT, BLCAP,
FBXO45, TOX2, TFRC, HES1, LENEP, FLAD1, CTNNBL1, WDR53, ANKEF1, EFNA1, SOX2, LINC01014, NBPF15, GDF5, DHX35, LOC339568, MIR4797, FLG, ZBTB7B, PPIAL4E, PPIAL4F, FLJ37786, FLJ46066, GDF5-AS1, TTC14,
LOC647323, DPPA2P3, DCST2, LOC100505902, SOX2-OT, PHF20, LOC100505609, DCST1, SLC26A11, LOC100505666, SDHAP1, EFNA3, ADIPOQ, ADAM15, ADIPOQ-AS1, UBE2Q1, DPYSL3, SCAND1, DLG1, DEFB125, OTUD7B, MB21D2, BPI, EFNA4, CHRNB2,
LINC00494, MELTF, L3MBTL1, MMP24, EIF6, SACK1C, SNORA81, SNORA4, RFC4, SNORA63, LBP, MIR1248, EIF4A2, SNORD2, DCUN1D1, KCNMB2, KNG1, ADAR, MELTF-AS1, ATP13A5, UQCC1, FOXK2, UBE2C, TLDC2, DNTTIP1,
ZNF663P, MKRN7P, LOC100287792, LBH, S100A4, S100A3, S100A2, HLA-DRB5, S100A5, PIK3CA, ZNF639, CEP19, PPIAL4D, PROCR, KIAA1755, PAK2, DLG1-AS1, PLAAT1, MFN1, SRSF6, MGC2889, ZMAT3, GNB4, S100A6, CNBD2,
PIGZ, KCNMB3, SLC13A3, USP13, TPRG1, ATP11B, RNU6-42P, PIGX, S100A16, ATP13A4, EXTL3, LINC00189, CPQ, HJV, MATN2, NDUFB5, OCSTAMP, SULF2, NCBP2AS2, CHAF1B, PLCG1, TDRD10, LMLN, TPRG1-AS2, OPA1-AS1,
PEX5L, OPA1, EYA2, MRPL47, S100A14, ZNF334, NBPF14, S100A13, S100A1, S100A7P3, ZHX3, ACTL6A, S100A7A, S100A8, S100A7, POLR3GL, NDRG3, POU5F1P4, PEX5L-AS2, LINC01370, TXNIP, ANKRD34A, NCBP2, LOC100506558, BCAS4,
CHTOP, SAMHD1, FAM157A, SNAPIN, ILF2, CCDC50, LSS, DEFB123, IL1RAP, WFDC3, GMNC, S100A12, LINC00489, SHE, DEFB122, DEFB121, SNORA72, RPL30, CYP11B1, NPR1, CAPN14, EMILIN3, LPIN3, SENP5, RBM8A,
GNRHR2, PEX11B, TOP1, S100A9, LIX1L, PGLYRP4, KLHL29, LOC100132057, LINC01138, DEFB119, LOC100506470, SNAR-I, IL6R, LCE6A, LOC100128988, ITGA10, DEFB118, RBL1, GML, CHD6, LOC100131910, SMCP, ERICH5, PYDC2, MIR5087,
SDC2, GJA8, INTS3, SLC27A3, ADNP, KCNN3, SPRR4, LOC343052, IVL, P3H2, SPRR1A, TMOD4, SCNM1, TNFAIP8L2-SCNM1, UTS2B, GPHRB, LOC284561, LOC100500773, LYSMD1, VPS72, FAM135B, ZMYND8, NBPF9, LAPTM4B, TIPE2,
MOCS3, DPM1, CLDN1, LOC100131496, VPS45, CCDST, TRIQK, FLG2, NDUFAF6, ANKRD35, TMEM207, LINC02906, LCE1A, AQP10, TUFT1, ATP8B2, RFX5, PLEKHO1, COL22A1, CDC42SE1, C1orf56, PI4KB, GJA5, ZNF687, LOC100507670,
SEMA6C, PIP5K1A, BNIPL, PIAS3, RIDA, LPP, RIIAD1, MIR3616, CERS2, CLDN16, SNX27, CELF3, MLLT11, MTDH, CRNN, MIR554, RPTN, LOC100131107, TCHHL1, TCHH, UBAP2L, LCE5A, MIR3150B, MIR3150A, CRCT1,
NUDT17, LOC286149, GABPB2, ANXA9, MINDY1, CRTC2, PGLYRP3, PRUNE1, LOC100506538, KPRP, DENND4B, HAX1, NOTCH2, ITCH, PSMB4, DEFB115, SLC39A1, RAB13, JTB, DEFB116, CREB3L4, RPS27, CIBAR1-DT, PSMD4, CGN,
LCE1B, SPINT4, S100A11, LTAP1, CFAP141, C8orf33, MIR644A, BCL9, POP1, TSPEAR, WFDC2, SELENBP1, KCNK9, WFDC13, MIR3617, WFDC9, WFDC10A, WFDC11, LCE1F, MIR190B, MIR944, TP63, SLEAR, ACP6, EMC2,
KPLCE, LCE4A, TPM3, WFDC10B, SETDB1, LCE2A, LCE1D, LCE1E, LCE1C, CA14, ANP32E, EIF3E, ANKRD18DP, EPPIN, WFDC8, APH1A, POLR3C, EPPIN-WFDC6, LCE2C, LCE2B, KCNS2, ZNF252P, LCE2D, ZNF252P-AS1, C1orf54,
TP53INP1, RSPO2, PLEKHF2, TMED10P1, NCALD, TDRKH, MRPL9, CYP2A6, LINGO4, RORC, WFDC6, CIART, FLJ45872, S100A10, GEM, NCOA3, CASS4, PARD6B, CFAP418-AS1, CHRAC1, GSTT4, SPINT3, LCE3E, RTF2, KHDRBS3,
LCE3A, GCNT7, MRPS21, HRNR, NUP210L, NIPAL2, SRP54-AS1, LCE3D, LCE3B, LCE3C, C2CD4D, LOC100132111, ATP9A, PDZK1, CD160, OSTN, TFAP2C, LOC100130156, FAM209A, GPHRA, ZNF706, RNF115, ECM1, PRR9, FAM209B,
LORICRIN, FALEC, CSTF1, SPRR3, TARS2, PRPF3, LELP1, ALK, RNVU1-7, NBPF11, PDIA3P1, CCNE2, EBAG9, AGO2, ESRP1, RPRD2, RAD54B, EVA1C, PDP1, MIR378D2, LOC286094, MIR4257, AURKA, NACA4P, RBM12B,
VIRMA, LINC01298, FMO5, LINC00624

Low copy number (58):
FAM25HP, ANTXRL, LYL1, RAD23A, RTBDN, SYCE2, CALR, RNASEH2A, KLF1, MIR5684, PRDX2, FARSA, GCDH, JUNB, MIR5695, HOOK2, BEST2, SNORD41, TRIR, TNPO2, LOC648044, FBXW9, DHPS, GET3, WDR83,
WDR83OS, MAN2B1, TRMT1, NFIX, IER2, NACC1, STX10, CSRNP2, LETMD1, SLC11A2, TMPRSS12, ATF1, TMT1A, HIGD1C, SMARCD1, WNT1, RND1, CACNB3, DDN, PRKAG1, ASIC1, DDX23, KMT2D, ARF3, WNT10B,
GPD1, FKBP11, RHEBL1, LMBR1L, BCDIN3D-AS1, DHH, DRC2, BCDIN3D
